# NUP84

Organism: Saccharomyces cerevisiae
Source: YeastEnrichr library PPI Hubs BioGRID 2018
Set type: interaction partners of the named gene

Genes (67):
- NUP85 (Nup85p)
- DCP2 (decapping enzyme complex catalytic subunit)
- NUP188 (Nup188p)
- SAC3 (Sac3p)
- NUP120 (Nup120p)
- NUP53 (FG-nucleoporin NUP53)
- MEX67 (Mex67p)
- MTR2 (Mtr2p)
- NUP82 (linker nucleoporin NUP82)
- POM152 (Pom152p)
- SSB2 (Hsp70 family ATPase SSB2)
- NUP60 (FG-nucleoporin NUP60)
- TDH3 (glyceraldehyde-3-phosphate dehydrogenase (phosphorylating) TDH3)
- HOG1 (mitogen-activated protein kinase HOG1)
- NUP84 (Nup84p)
- DHH1 (DExD/H-box ATP-dependent RNA helicase DHH1)
- NUP157 (Nup157p)
- ADH1 (alcohol dehydrogenase ADH1)
- NUP192 (Nup192p)
- NUP42 (FG-nucleoporin NUP42)
- TEF1 (translation elongation factor EF-1 alpha)
- NUP170 (Nup170p)
- NUP49 (FG-nucleoporin NUP49)
- NUP159 (FG-nucleoporin NUP159)
- GCR1 (transcription regulator GCR1)
- MLP2 (Mlp2p)
- NUP145 (nucleocytoplasmic transporter NUP145)
- SEC31 (Sec31p)
- NUP57 (FG-nucleoporin NUP57)
- NIC96 (linker nucleoporin NIC96)
- POM34 (Pom34p)
- NSP1 (FG-nucleoporin NSP1)
- NDC1 (Ndc1p)
- RPL15A (60S ribosomal protein eL15 RPL15A)
- NUP1 (FG-nucleoporin NUP1)
- SLX8 (SUMO-targeted ubiquitin ligase complex subunit SLX8)
- MSN5 (karyopherin MSN5)
- SIR4 (chromatin-silencing protein SIR4)
- SEH1 (Seh1p)
- SEC13 (GTPase-activating protein SEC13)
- UBI4 (ubiquitin)
- CDC19 (pyruvate kinase CDC19)
- MLP1 (Mlp1p)
- NUP133 (Nup133p)
- NUP116 (FG-nucleoporin NUP116)
- SBP1 (Sbp1p)
- MIG1 (transcription factor MIG1)
- KAP95 (karyopherin beta)
- PDS1 (securin)
- PRP45 (mRNA splicing protein PRP45)
- RPS24B (40S ribosomal protein eS24 RPS24B)
- SPT5 (transcription elongation factor SPT5)
- SRP1 (karyopherin alpha)
- SSA1 (Hsp70 family ATPase SSA1)
- GLE1 (nucleoporin GLE1)
- ASM4 (FG-nucleoporin ASM4)
- RRP17 (rRNA-processing protein RRP17)
- ISW1 (chromatin-remodeling ATPase ISW1)
- PHO86 (Pho86p)
- SGT2 (Sgt2p)
- NUP100 (FG-nucleoporin NUP100)
- TCP1 (chaperonin-containing T-complex alpha subunit TCP1)
- CCR4 (CCR4-NOT core exoribonuclease subunit CCR4)
- GLE2 (RNA export factor GLE2)
- ARE2 (sterol acyltransferase)
- NUP2 (nucleoporin NUP2)
- PUF3 (mRNA-binding protein PUF3)
